regulation of translational initiation by eIF2 alpha phosphorylation
Candidozyma auris, Gene Ontology annotations

Any process that modulates the frequency, rate or extent of translation initiation in response to stress by the phosphorylation of eIF2 alpha.

Identifier: GO:0010998
Synonyms: eIF2 alpha phosphorylation in response to stress; regulation of translational initiation by eIF2 alpha phosphorylation in response to stress
Parent terms: is a protein phosphorylation; is a regulation of translational initiation in response to stress
Aspect: biological process
Evidence codes: IEA electronic annotation

Genes annotated directly (1):
- B9J08_005412: acts upstream of or within, IEA
